Organism: Homo sapiens
Source: Harmonizome dataset GO Biological Process Annotations 2025
Set type: biological process
Association: gene-biological process associations from curated gene annotations
Measurement: association by literature curation

Genes (14):
CDC6 CHEK2 CLSPN DONSON HUS1 HUS1B NAE1 RAD17 SETMAR SLC25A15 STK33 TICRR TOPBP1 ZNF830

Gene set: mitotic DNA integrity checkpoint signaling
Link: http://amigo.geneontology.org/amigo/term/GO:0044774
